microRNA set: axon cytoplasm (GO:1904115)
Species: Rattus norvegicus
Database: miEAA, GO Annotations indirect mature

microRNAs (1):
rno-miR-292-5p
